FOSL1 (FOS like 1, AP-1 transcription factor subunit)
Homo sapiens, TransmiR v3, literature

Activated microRNAs (4):
- hsa-mir-134: PMID 27685628
- hsa-mir-221: PMID 21673316, 21868360
- hsa-mir-222: PMID 21868360
- hsa-mir-29a: myoblasts, ChIP, Luciferase reporter assay; PMID 34493647
